Organism: Homo sapiens
Source: Enrichr library Rare Diseases GeneRIF Gene Lists
Set type: genes associated with a disease
Resource: https://www.ncbi.nlm.nih.gov/gene/about-generif

Genes (33):
- ASXL1 (ASXL transcriptional regulator 1)
- B3GAT1 (beta-1,3-glucuronyltransferase 1)
- BCL2 (BCL2 apoptosis regulator)
- BCL2L1 (BCL2 like 1)
- CD2 (CD2 molecule)
- CDKN2A (cyclin dependent kinase inhibitor 2A)
- CNR1 (cannabinoid receptor 1)
- CNR2 (cannabinoid receptor 2)
- CTSG (cathepsin G)
- GNB1 (G protein subunit beta 1)
- HLA-B (major histocompatibility complex, class I, B)
- IDH1 (isocitrate dehydrogenase (NADP(+)) 1)
- IDH2 (isocitrate dehydrogenase (NADP(+)) 2)
- IL13 (interleukin 13)
- IL2RA (interleukin 2 receptor subunit alpha)
- IL31 (interleukin 31)
- IL31RA (interleukin 31 receptor A)
- KIT (KIT proto-oncogene, receptor tyrosine kinase)
- KITLG (KIT ligand)
- KRAS (KRas proto-oncogene, GTPase)
- NCR1 (natural cytotoxicity triggering receptor 1)
- NRAS (NRAS proto-oncogene, GTPase)
- PDCD1 (programmed cell death 1)
- SERPINB6 (serpin family B member 6)
- SF3B1 (splicing factor 3b subunit 1)
- SRSF2 (serine and arginine rich splicing factor 2)
- TET2 (tet methylcytosine dioxygenase 2)
- TGM2 (transglutaminase 2)
- TLR2 (toll like receptor 2)
- TPSAB1 (tryptase alpha/beta 1)
- TPSB2 (tryptase beta 2)
- TRAF4 (TNF receptor associated factor 4)
- TRPV1 (transient receptor potential cation channel subfamily V member 1)

Gene set: Cutaneous mastocytosis
